cytoplasmic side of mitochondrial outer membrane
Macaca mulatta, Gene Ontology annotations

The leaflet of the mitochondrial outer membrane that faces the cytoplasm, including any protein embedded in, attached to, or peripherally associated with it.

Identifier: GO:0032473
Synonyms: cytosolic side of mitochondrial outer membrane; external leaflet of mitochondrial outer membrane; external side of mitochondrial outer membrane
Parent terms: is a cytoplasmic side of membrane; part of mitochondrial outer membrane
Aspect: cellular component
Evidence codes: IBA biological aspect of ancestor; IEA electronic annotation

Genes annotated directly (1):
- HK2 (hexokinase 2): is active in, IBA; IEA

Genes annotated directly: located in, IEA (5):
BECN1, GRK2, LRRK2, QTRT1, QTRT2

Genes annotated directly: is active in, IBA (4):
HK3, HKDC1, HK1, GCK
